microRNA set: AGUUAUA
Species: Mus musculus
Database: miEAA, miRBase Seed family mature

microRNAs (1):
- mmu-miR-6374
